# oasl

Organism: Homo sapiens
Source: Harmonizome dataset GeneRIF Biological Term Annotations
Set type: biological term
Association: gene-biological term associations from literature-supported statements describing functions of genes
Measurement: association by literature curation

2'-5'-oligoadenylate synthetase-like.  (NCBI Entrez Gene Database, 8638)

Genes (12):
APOC1, APOC2, APOC4, APOE, IFIT2, LPL, MBD1, OAS1, OAS2, OASL, RIGI, TOMM40
